Organism: Danio rerio
Source: Alliance of Genome Resources curated wild-type expression
Aspect: zebrafish anatomy

Genes expressed here (11):
- adra2a (adrenoceptor alpha 2A): (Adult, immunohistochemistry) PMID:18300261
- dact3a (dishevelled binding antagonist of beta catenin 3a): (Pharyngula:Prim-5, RNA in situ) PMID:25266145
- drgx (dorsal root ganglia homeobox): (Hatching:Long-pec, RNA in situ) PMID:17045851
- gfap (glial fibrillary acidic protein): (Adult, immunohistochemistry) PMID:18300261
- isl1a (ISL LIM homeobox 1a): (Pharyngula:Prim-25, RNA in situ) PMID:19244509; (Hatching:Long-pec, RNA in situ) PMID:19244509; 3 more
- mdga2a (MAM domain containing glycosylphosphatidylinositol anchor 2a): (Larval:Protruding-mouth, immunohistochemistry) PMID:25572423
- mpz (myelin protein zero): (Adult, immunohistochemistry) PMID:21452240
- ncam1a (neural cell adhesion molecule 1a): (Pharyngula:Prim-25, immunohistochemistry) PMID:21890892
- ncam1b (neural cell adhesion molecule 1b): (Pharyngula:Prim-25, immunohistochemistry) PMID:21890892
- socs4 (suppressor of cytokine signaling 4): (Pharyngula:Prim-5, RNA in situ) PMID:35204004
- st8sia2 (ST8 alpha-N-acetyl-neuraminide alpha-2,8-sialyltransferase 2): (Larval:Protruding-mouth, RNA in situ) PMID:17462622

Structure: cranial nerve VII
Cranial nerve where motor axons innervate muscles derived from the second branchial arch. The motor neurons are generated in rhombomere 4.
Identifier: ZFA:0000664
Synonyms: CN-VII; facial nerve; nervus facialis
Parent terms: is a cranial nerve; part of gustatory system
